microRNA set: Akap2
Species: Mus musculus
Database: miEAA, NPInter mature

microRNAs (6):
- mmu-miR-145a-3p
- mmu-miR-1954
- mmu-miR-296-3p
- mmu-miR-29b-1-5p
- mmu-miR-675-3p
- mmu-miR-703
